KDM5B
Homo sapiens, Harmonizome dataset Pathway Commons Protein-Protein Interactions

lysine (K)-specific demethylase 5B.  (NCBI Entrez Gene Database, 10765)

Link: http://www.ncbi.nlm.nih.gov/gene/10765
Set type: interacting protein
Association: protein-protein associations from low-throughput or high-throughput protein-protein interaction data
Measurement: association by data aggregation

Genes (92):
- PPIH (peptidylprolyl isomerase H)
- CDX2 (caudal type homeobox 2)
- KLF10 (KLF transcription factor 10)
- LMO2 (LIM domain only 2)
- MTA3 (metastasis associated 1 family member 3)
- RHOBTB2 (Rho related BTB domain containing 2)
- UBC (ubiquitin C)
- RBBP4 (RB binding protein 4, chromatin remodeling factor)
- SUMO2 (small ubiquitin like modifier 2)
- SUMO3 (small ubiquitin like modifier 3)
- PRPF8 (pre-mRNA processing factor 8)
- NCOR1 (nuclear receptor corepressor 1)
- AR (androgen receptor)
- HDAC7 (histone deacetylase 7)
- MEPCE (methylphosphate capping enzyme)
- N4BP2L2 (NEDD4 binding protein 2 like 2)
- CACNA1A (calcium voltage-gated channel subunit alpha1 A)
- PFDN5 (prefoldin subunit 5)
- VGLL3 (vestigial like family member 3)
- TMEM121B (transmembrane protein 121B)
- TAF2 (TATA-box binding protein associated factor 2)
- LSM2 (LSM2 homolog, U6 small nuclear RNA and mRNA degradation associated)
- TXNL4A (thioredoxin like 4A)
- HDAC2 (histone deacetylase 2)
- RB1 (RB transcriptional corepressor 1)
- VBP1 (VHL binding protein 1)
- H3C2 (H3 clustered histone 2)
- PCNX1 (pecanex 1)
- TUT1 (terminal uridylyl transferase 1, U6 snRNA-specific)
- HDAC5 (histone deacetylase 5)
- LSM4 (LSM4 homolog, U6 small nuclear RNA and mRNA degradation associated)
- LSM7 (LSM7 homolog, U6 small nuclear RNA and mRNA degradation associated)
- SNRNP40 (small nuclear ribonucleoprotein U5 subunit 40)
- RBBP7 (RB binding protein 7, chromatin remodeling factor)
- GRIN2B (glutamate ionotropic receptor NMDA type subunit 2B)
- ELAVL1 (ELAV like RNA binding protein 1)
- SHOX2 (SHOX homeobox 2)
- RNF43 (ring finger protein 43)
- PFDN4 (prefoldin subunit 4)
- SUMO1 (small ubiquitin like modifier 1)
- RBM42 (RNA binding motif protein 42)
- PRPF31 (pre-mRNA processing factor 31)
- H3C15 (H3 clustered histone 15)
- PRPF3 (pre-mRNA processing factor 3)
- CHD3 (chromodomain helicase DNA binding protein 3)
- PRP4K (pre-mRNA processing factor kinase PRP4K)
- ELF4 (E74 like ETS transcription factor 4)
- ARID1B (AT-rich interaction domain 1B)
- PAX9 (paired box 9)
- SMARCC2 (SWI/SNF related BAF chromatin remodeling complex subunit C2)
- HOXA1 (homeobox A1)
- LSM6 (LSM6 homolog, U6 small nuclear RNA and mRNA degradation associated)
- MEOX2 (mesenchyme homeobox 2)
- RBM15B (RNA binding motif protein 15B)
- PFDN1 (prefoldin subunit 1)
- TFAP2C (transcription factor AP-2 gamma)
- CDC20 (cell division cycle 20)
- BRD4 (bromodomain containing 4)
- CACNA1H (calcium voltage-gated channel subunit alpha1 H)
- NAA38 (N-alpha-acetyltransferase 38, NatC auxiliary subunit)
- MBD3 (methyl-CpG binding domain protein 3)
- DGKQ (diacylglycerol kinase theta)
- DBNL (drebrin like)
- MYC (MYC proto-oncogene, bHLH transcription factor)
- SLITRK3 (SLIT and NTRK like family member 3)
- SART1 (spliceosome associated factor 1, recruiter of U4/U6.U5 tri-snRNP)
- PPP1CA (protein phosphatase 1 catalytic subunit alpha)
- PRPF6 (pre-mRNA processing factor 6)
- CBX4 (chromobox 4)
- HDAC4 (histone deacetylase 4)
- DDX23 (DEAD-box helicase 23)
- KDM1A (lysine demethylase 1A)
- FOXC2 (forkhead box C2)
- MTA2 (metastasis associated 1 family member 2)
- SLC39A6 (solute carrier family 39 member 6)
- ZNF217 (zinc finger protein 217)
- AXIN2 (axin 2)
- PRDM13 (PR/SET domain 13)
- USP39 (ubiquitin specific peptidase 39)
- GPHN (gephyrin)
- BMP2K (BMP2 inducible kinase)
- FOXG1 (forkhead box G1)
- MBD2 (methyl-CpG binding domain protein 2)
- MAF (MAF bZIP transcription factor)
- GTF2A1 (general transcription factor IIA subunit 1)
- HDAC1 (histone deacetylase 1)
- RCOR1 (REST corepressor 1)
- ONECUT2 (one cut homeobox 2)
- NR4A3 (nuclear receptor subfamily 4 group A member 3)
- SNRNP27 (small nuclear ribonucleoprotein U4/U6.U5 subunit 27)
- PRPF4 (pre-mRNA splicing tri-snRNP complex factor PRPF4)
- PFDN6 (prefoldin subunit 6)
